Organism: Homo sapiens
Source: Enrichr library Rummagene signatures
Set type: gene sets mined from supplementary tables of open-access papers
Resource: https://rummagene.com/

Labelled up (31):
- HBEGF (heparin binding EGF like growth factor)
- IL6 (interleukin 6)
- HBE1 (hemoglobin subunit epsilon 1)
- G0S2 (G0/G1 switch 2)
- SLC2A14 (solute carrier family 2 member 14)
- ITK (IL2 inducible T cell kinase)
- PTGS2 (prostaglandin-endoperoxide synthase 2)
- IL2RB (interleukin 2 receptor subunit beta)
- SIK1 (salt inducible kinase 1)
- SLC2A3 (solute carrier family 2 member 3)
- KIFC2 (kinesin family member C2)
- HBD (hemoglobin subunit delta)
- UCP2 (uncoupling protein 2)
- HBB (hemoglobin subunit beta)
- ANGPTL6 (angiopoietin like 6)
- BTG2 (BTG anti-proliferation factor 2)
- SOCS3 (suppressor of cytokine signaling 3)
- IL1B (interleukin 1 beta)
- HBG1 (hemoglobin subunit gamma 1)
- ADAM8 (ADAM metallopeptidase domain 8)
- HBG2 (hemoglobin subunit gamma 2)
- FCN1 (ficolin 1)
- HBA2 (hemoglobin subunit alpha 2)
- CCR7 (C-C motif chemokine receptor 7)
- HBA1 (hemoglobin subunit alpha 1)
- GBP5 (guanylate binding protein 5)
- HES3 (hes family bHLH transcription factor 3)
- ZC3H12A (zinc finger CCCH-type containing 12A)
- PADI4 (peptidyl arginine deiminase 4)
- FCN2 (ficolin 2)
- FOSB (FosB proto-oncogene, AP-1 transcription factor subunit)

Set: PMC8329524-Data Sheet 1.docx-0-UP-regulation
Study: PMC8329524
